GO term: mitochondrial mRNA surveillance
Species: Canis lupus familiaris
Database: Gene Ontology annotations
Description: The set of processes involved in identifying and degrading messenger RNA (mRNA) within the mitochondrion.
Identifier: GO:0035946
Synonyms: mitochondrial aberrant RNA catabolic process; mitochondrial messenger RNA surveillance; mitochondrial mRNA quality control
Parent terms: is a mitochondrial mRNA catabolic process; is a mitochondrial RNA surveillance
Aspect: biological process
Evidence codes: IEA electronic annotation

Genes annotated directly (1):
- SUPV3L1 (Suv3 like RNA helicase): involved in, IEA
